ELF2 (E74 like ETS transcription factor 2)
Homo sapiens, ChEA3 tissue library, retina

Content: genes co-expressed with the factor in samples of this tissue

Co-expressed genes (300):
ZNF518A, RSBN1, MAP3K4, HFM1, AGO4, SP4, PCM1, ACVR2A, RSBN1L, ZNF197, SENP6, C1QTNF3-AMACR, PTAR1, ZNF250, DOP1A, ICA1L, HEATR5B, RP11-213G2.3, SSBP2, PEX1, TTLL7, ZDHHC21, CASP8AP2, ZBTB44, AMY2B,
REPS1, USP47, DDX6, P2RY1, GTF2IRD2B, HACE1, CRB1, PCF11, TMEM161B, SDHAP1, TXNDC16, ID4, AKT3, LCA5, REV1, TOP2B, ANKRD26, GRIA4, CSPP1, RFX3, ATAD2B, B3GALT2, KLHL24, STRBP, PCMTD1,
CLASP2, PTPN4, TTC21B, KIF27, CARF, MATR3, RNF144A, GKAP1, ZNF644, ADGRB3, ZGRF1, MFSD8, CASD1, MICU3, CEP70, CNTRL, CDK13, MAGI3, BBIP1, CENPC, NAB1, PDIK1L, KDM3B, KHDRBS2, MEIS1,
ZNF25, CEP44, EPHA3, DENND4C, TBCEL, SCAF8, TMEM67, FAM184A, CEP290, RLF, STAG1, MAPK8, STXBP5L, ANKRD46, ZBTB37, ZNF514, THSD7A, ARID4B, ALG10B, AFTPH, VPS50, KIDINS220, TBL1XR1, PPFIA2, PPM1L,
ANGPTL1, SECISBP2, MEGF10, CCDC66, NBEA, HCFC2, BTAF1, IGSF11, OLFM3, DPY19L2, EPB41L5, CNOT6L, ZNF638, KDM5B, PPM1A, TUT4, CCDC191, C2CD5, ZMYM2, AC026348.1, MTURN, ARMC2, RGS16, TRDMT1, ERCC6L2,
DCLK1, LRRC49, PGGT1B, ZNF292, BIRC6, N4BP2, STOX2, USP37, NLGN1, CEP295, BLTP1, MARCHF1, RUFY3, WDFY3, CLHC1, RSF1, FBXW7, NXPH2, JAKMIP2, TTC32, THAP9, PIK3CA, AKAP7, ASH1L, GRIA1,
SLAIN1, UBR3, USPL1, CREB1, RBM12B, ZBTB10, DPY19L2P2, EPC2, CSRNP3, ARHGAP12, SWT1, TBC1D12, ZNF660, SENP7, PCCA, FRYL, FGD4, SLC4A8, SPAST, DENND11, BRAF, MIER3, ZFP62, BRD10, PTPRG,
C9orf72, KMT5B, CNTN4, BMAL1, MINDY3, AC125232.1, RGS22, USP1, PPP1R9A, ADGRL2, ZNF214, PAN3, ZNF678, CAND1, YTHDC1, CEP97, ZBED8, FSD1L, KAT6B, FZD3, ZNF484, COP1, XRN1, ARHGEF26, HDAC9,
ZNF354C, TRIM24, CHD7, SEC22A, SPON1, CEP350, ZNF502, ARMC8, N4BP2L2, ZNF608, IFT74, TNPO1, CRBN, ATRNL1, BDP1, ZBTB11, PURG, PRKRA, KIF1B, RANBP17, FAM185BP, RAB28, NR2E1, MPHOSPH9, POU2F1,
GPBP1, RPS27P25, SBF2, ZNF510, PIK3R4, TRIB2, SSX2IP, KIF3A, SETD2, KIAA0232, AP4B1, ERC2, VPS54, EML5, DCAF16, TRIM2, PHIP, MAGI1, ZFAND4, AASDH, ST18, ZDHHC17, NSD1, DCLK2, KCNMB4,
PHF3, TRMT9B, ZNF418, VEZT, GPM6A, NEK4, NRCAM, DZIP3, RIC8B, CD47, RPS6KC1, RBBP4, PRDM13, FBXO3, LRGUK, USP45, BHLHE22, OGA, PTPRO, PCDH8, EPM2AIP1, MARK1, KRIT1, C1QTNF3, ATM,
MPP7, TTC33, ZEB1, RNF180, ECEL1, CEP162, SOX2, EML1, ZNF654, GDAP1, AGGF1, OSGEPL1, ABHD17B, PGAP1, TADA1, DACT2, IPMK, NKAIN2, ZMYM5, RNGTT, SCLT1, QTMAN, SORCS1, ADGRL3, SAXO6
